Organism: Drosophila melanogaster
Source: Alliance of Genome Resources disease annotations
Evidence codes: IEA electronic annotation

Associated genes (1):
- ave (aveugle): implicated via orthology, IEA based on SAMD12 (Hsa)

Disease: familial adult myoclonic epilepsy 1
A familial adult myoclonic epilepsy that has material basis in a heterozygous 5-bp repeat expansion in the SAMD12 gene on chromosome 8q24.11-q24.12.
Identifier: DOID:0111690
Synonyms: BAFME1; benign adult familial myoclonic epilepsy 1; benign adult familial myoclonic epilepsy, type 1; FAME1; familial cortical myoclonic tremor and epilepsy 1; familial cortical myoclonic tremor with epilepsy
Parent terms: is a autosomal dominant disease; is a familial adult myoclonic epilepsy
